Set: Hypertrophy of kidney
Species: Homo sapiens
Database: Enrichr library DisGeNET
Set type: genes associated with a disease
Resource: https://www.disgenet.org

Genes (16):
- ANPEP (alanyl aminopeptidase, membrane)
- CDKN1A (cyclin dependent kinase inhibitor 1A)
- CRISP2 (cysteine rich secretory protein 2)
- DCN (decorin)
- H3-3A (H3.3 histone A)
- HGF (hepatocyte growth factor)
- HP (haptoglobin)
- ITGB1 (integrin subunit beta 1)
- OR10A4 (olfactory receptor family 10 subfamily A member 4)
- PRSS55 (serine protease 55)
- PTH (parathyroid hormone)
- PTHLH (parathyroid hormone like hormone)
- SLC12A9 (solute carrier family 12 member 9)
- SLC2A1 (solute carrier family 2 member 1)
- SPZ1 (spermatogenic leucine zipper 1)
- THBS1 (thrombospondin 1)
